Disease: early-onset epilepsy 2
Species: Xenopus tropicalis
Database: Alliance of Genome Resources disease annotations
Description: An epilepsy characterized by neonatal to childhood onset of generalized tonic-clonic seizures that has material basis in heterozygous mutation in the SETD1A gene on chromosome 16p11.2.
Identifier: DOID:0070471
Synonyms: early-onset epilepsy-2 with or without developmental delay; EPEDD; EPEO2; EPILEPSY, EARLY-ONSET, WITH OR WITHOUT DEVELOPMENTAL DELAY
Parent terms: is a autosomal dominant disease; is a Developmental Disabilities; is a early-onset epilepsy
Evidence codes: IEA electronic annotation

Associated genes (1):
- setd1a (SET domain containing 1A): implicated via orthology, IEA based on SETD1A (Hsa)
